GO term: plasminogen activation
Species: Macaca mulatta
Database: Gene Ontology annotations
Description: The process in which inactive plasminogen is processed to active plasmin. This process includes cleavage at an internal Arg-Val site to form an N-terminal A-chain and C-terminal B-chain held together by a disulfide bond, and can include further proteolytic cleavage events to remove the preactivation peptide.
Identifier: GO:0031639
Synonyms: cleavage of plasminogen to plasmin
Parent terms: is a zymogen activation
Aspect: biological process
Evidence codes: IBA biological aspect of ancestor; IEA electronic annotation

Genes annotated directly (6):
- KLKB1 (kallikrein B1): involved in, IBA; IEA
- PLAT (plasminogen activator, tissue type): involved in, IEA; IBA
- F11 (coagulation factor XI): involved in, IBA; IEA
- TMPRSS9 (transmembrane serine protease 9): involved in, IBA
- PLAU (plasminogen activator, urokinase): involved in, IBA; IEA
- A0A5F7ZVW8: involved in, IBA

Genes annotated directly: involved in, IEA (6):
FGG APOH FGB FGA PGK1 PLAUR
